# UPMD1

Organism: Homo sapiens
Source: Enrichr library DepMap CRISPR GeneDependency CellLines 2023
Set type: genes whose CRISPR knockout reduces the fitness of a cancer cell line
Resource: https://depmap.org/

Genes (504):
RPIA, STK40, COG4, PRADC1, ANKMY2, ELOA, KIF22, ACACA, SDHB, LENG8, MICOS13, FANCA, COQ2, ACD, IDH3A, GATAD2A, PLEKHM1, DNAJC13, CXCL2, SYNCRIP, SCO1, CUL2, PALB2, ATG9A, UGP2,
TOMM70, ATP1B3, PMVK, ALX3, SEPHS2, ZNF91, PPIH, MED19, RIC8A, PSENEN, COASY, CCDC93, COA7, VPS53, MARCHF5, PET117, ARID5B, CD2BP2, NMNAT1, CCDC22, IMPDH2, MED13L, VPS45, INTS14, KXD1,
DDN, E2F1, TKT, MAFF, DOLK, MED7, MMACHC, MED16, RBSN, FAM120A, KAT2A, MED23, EHMT2, CENPP, OXSM, RTRAF, NCOA4, AVEN, NR2C2AP, TCERG1, HSD17B12, OR6C6, UBA6, PTP4A1, ASF1B,
SCG5, PHF8, CDS2, ALKBH8, DOCK7, TAF11, BTAF1, DIS3L, ELOF1, SLC3A2, ZEB2, RRAGA, MAP2K2, EGLN1, TFAP2A, PSTK, MRPL9, DET1, OGA, C3orf38, UNC45A, XYLT2, CNOT2, DHODH, BIRC2,
BRD2, MSL1, DICER1, PTBP1, MRPS7, HCCS, GNA11, NFE2L1, MITF, ITGB5, LENG1, GOLGA8R, NAA35, ARID2, FAM168A, BCS1L, EAF1, SNRNP48, ATXN10, MATR3, TMEM208, UBAP2L, PHF23, MT2A, COA3,
INTS10, SPTSSA, DNAJB6, CTDNEP1, OR4K1, LSM14A, MED25, WDR48, WAPL, ARHGEF5, TXNL1, GET1, EEF1AKMT3, PHF12, EMC6, MAEA, DNAJC3, CIT, SKIC2, PIK3R4, PGM3, MED24, UFL1, RCOR1, RPRD1B,
SOX10, TMEM41B, DPY30, PAX3, IMMT, FAAP100, PTRH2, COX6C, AURKAIP1, RNF25, MTR, FBXO11, KIAA1143, AKR7A3, RMND5A, MT1X, TRNAU1AP, TMSB10, MRPS35, CYLD, RAB21, VCPIP1, CYC1, NSMCE2, EMC1,
INHBE, CEP350, DPM2, SINHCAF, ASF1A, TEDC1, FPGS, MIMS1, SLC25A5, SOX9, SLC31A1, ARMC5, COMMD2, TMCO6, MRPL50, CXXC1, PPM1D, NAF1, ISCA1, SKIC3, CHTF8, BRCA1, KGD4, TEN1, MMGT1,
HAPSTR1, TMEM165, INPP5A, ZBTB7A, IGLON5, KPNA2, HBS1L, CASC3, FRG2C, SLC39A10, RGPD4, DDX39A, CDK6, RFK, RASGRP3, SETDB1, DNAJC19, MGAT1, PRUNE1, OAZ1, KCTD5, PPCDC, NAMPT, MRPL24, UCHL5,
FKBP1A, EIF5B, DPM3, CLK2, STT3A, MYG1, KCNH1, MED15, GOT2, KEAP1, SSBP3, PNKP, INTS15, PDS5A, CACNA1G, DPM1, UBR5, FARS2, POM121, ZMIZ1, UQCRB, SDHAF2, UBA5, TIPRL, BARD1,
NGLY1, SELENOK, H2AC25, DUSP4, CYB5B, PARS2, SLX9, TBC1D28, RNF212B, AZIN1, DLST, BSN, H2AC7, GFM1, MTHFD1, TAF13, FANCM, TADA3, ALG8, DDI2, SDHA, CDCA3, KNTC1, COIL, TSC22D2,
HUS1, CERS2, BCDIN3D, COA5, NUP188, CCDC74A, TRIM28, SNAP29, CHCHD3, BRPF1, GLRX3, AKIRIN1, CCNC, ARPC2, DGCR6L, UBE2Q1, SETD1B, IGFBP1, POLQ, MALL, ZNHIT1, PFAS, SPMAP1, WDR73, BRAT1,
HEMK2, IPO4, UBE2R2, GTF2H5, MRPS25, SRSF5, ENSA, GNPNAT1, RFWD3, THRAP3, EP300, TSLIG3B, CYP27B1, CCDC47, SLC25A26, ALG5, WDR26, NDUFA13, RAB7A, GON4L, STAG2, DGKZ, IPO5, NIPBL, MBTPS2,
METTL1, MICOS10, MED10, PNISR, RNF168, LEO1, ORC3, ARHGAP11A, VKORC1L1, LMTK1, UQCR10, KAT7, C19orf25, GCSH, TXNRD1, BRCA2, HELZ, SUCLA2, BRD1, SEC62, UQCRQ, TMEM201, MSI2, CRTC2, TRMT10C,
NACA2, FAF2, COA6, VPS52, MBTD1, CHKA, KIF18B, NDUFV1, SRSF9, GPI, TACC3, TSEN34, HTR2B, STARD7, PPP6C, CFDP1, ZNF143, SMG8, NONO, PI4KB, DIDO1, DUXA, TPRKB, DMRTA2, LGALS9,
LIAS, SPRING1, GAS1, KDM8, COMMD8, IRF4, HIKESHI, SLC38A2, ADRM1, TEDC2, PRMT7, IPPK, COX6B1, SPICE1, CEP131, SPTY2D1, EEFSEC, SPTLC2, EXOC8, SAP130, ZW10, MRPL22, ATMIN, CBX5, TRMT6,
SNRPA, MDM2, NFATC2IP, VPS29, TMX2, NASP, YEATS2, UMPS, MEMO1, DNAJB11, COXFA4, GP1BB, SNAI2, VPS35L, SP2, PLAA, SLC25A38, SLC33A1, TADA2A, H1-4, POGZ, UBE2H, RB1CC1, PPM1G, GANAB,
EMC4, COX10, QRSL1, SHOC2, MCMBP, UBFD1, RPP25L, TFAP2C, HSF1, FASN, KRTAP5-3, RNF14, LEMD2, MUC20, SPAG5, KMT5B, CNOT7, SLC4A7, SLC25A1, OR4C46, VPS16, HEATR3, ARPP19, CRYGD, TUBD1,
ERLIN2, E2F3, AARS2, VCF2, ATP5MG, COP1, COX4I1, COMMD3, HNRNPR, USP18, ZFX, CAD, TAF1D, H2AC8, FOXK1, FANCF, WASHC3, FAM50A, SRM, DOLPP1, SREK1, MRPS2, BRIP1, FOCAD, PLCB3,
TUBE1, ATIC, QRICH1, TIMM17A, KRTAP4-3, GET4, ZMYND8, GLRX5, ITGAV, EMC2, PRORP, CAND1, COX5B, PDCL, GART, PAXIP1, PAGR1, PSMG1, TXNDC17, MRPL47, GOLGA6D, PSME3, RANBP1, DNLZ, UFM1,
SCAF1, FCHO2, MRPL12, VPS8
